microRNA set: SMG7
Species: Homo sapiens
Database: miEAA, miRTarBase mature

microRNAs (29):
hsa-let-7a-5p hsa-let-7b-5p hsa-miR-106b-5p hsa-miR-1203 hsa-miR-1470 hsa-miR-185-5p hsa-miR-3183 hsa-miR-335-5p hsa-miR-4287 hsa-miR-4326 hsa-miR-4469 hsa-miR-4667-3p hsa-miR-4685-3p hsa-miR-4723-3p hsa-miR-493-3p hsa-miR-577 hsa-miR-584-3p hsa-miR-6741-3p hsa-miR-6769b-3p hsa-miR-6817-3p hsa-miR-6845-3p hsa-miR-6867-3p hsa-miR-6873-3p hsa-miR-6881-3p hsa-miR-7110-3p
hsa-miR-7111-3p hsa-miR-7113-3p hsa-miR-93-5p hsa-miR-935
